Organism: Homo sapiens
Source: DSigDB
Evidence: kinase inhibitor profiling, LINCS panel

Targets (32):
- AXL (AXL receptor tyrosine kinase): 5.4% of control activity at 10uM
- BLK (BLK proto-oncogene, Src family tyrosine kinase): 3.0% of control activity at 10uM
- BTK (Bruton tyrosine kinase): 4.4% of control activity at 10uM
- CSK (C-terminal Src kinase): 13.0% of control activity at 10uM
- EGFR (epidermal growth factor receptor): 0.6% of control activity at 10uM; 0.1% of control activity at 10uM; 0.0% of control activity at 10uM; 0.3% of control activity at 10uM
- EIF2AK4 (eukaryotic translation initiation factor 2 alpha kinase 4): 1.4% of control activity at 10uM
- ERBB2 (erb-b2 receptor tyrosine kinase 2): 0.0% of control activity at 10uM
- ERBB3 (erb-b2 receptor tyrosine kinase 3): 0.1% of control activity at 10uM
- ERBB4 (erb-b2 receptor tyrosine kinase 4): 0.0% of control activity at 10uM
- GAK (cyclin G associated kinase): 10.0% of control activity at 10uM
- LCK (LCK proto-oncogene, Src family tyrosine kinase): 3.7% of control activity at 10uM
- MAP2K1 (mitogen-activated protein kinase kinase 1): 0.4% of control activity at 10uM
- MAP2K2 (mitogen-activated protein kinase kinase 2): 0.5% of control activity at 10uM
- MAP2K5 (mitogen-activated protein kinase kinase 5): 1.8% of control activity at 10uM
- MAP3K19 (mitogen-activated protein kinase kinase kinase 19): 0.5% of control activity at 10uM
- MAP3K3 (mitogen-activated protein kinase kinase kinase 3): 3.8% of control activity at 10uM
- MAP3K4 (mitogen-activated protein kinase kinase kinase 4): 4.8% of control activity at 10uM
- MAP4K2 (mitogen-activated protein kinase kinase kinase kinase 2): 5.2% of control activity at 10uM
- MAP4K3 (mitogen-activated protein kinase kinase kinase kinase 3): 2.1% of control activity at 10uM
- MAP4K4 (mitogen-activated protein kinase kinase kinase kinase 4): 6.2% of control activity at 10uM
- MAP4K5 (mitogen-activated protein kinase kinase kinase kinase 5): 0.9% of control activity at 10uM
- MERTK (MER proto-oncogene, tyrosine kinase): 8.4% of control activity at 10uM
- MINK1 (misshapen like kinase 1): 6.8% of control activity at 10uM
- NEK2 (NIMA related kinase 2): 12.0% of control activity at 10uM
- NUAK2 (NUAK family kinase 2): 8.8% of control activity at 10uM
- SLK (STE20 like kinase): 1.4% of control activity at 10uM
- STK10 (serine/threonine kinase 10): 0.0% of control activity at 10uM
- STK24 (serine/threonine kinase 24): 0.4% of control activity at 10uM
- STK25 (serine/threonine kinase 25): 13.0% of control activity at 10uM
- STK26 (serine/threonine kinase 26): 2.0% of control activity at 10uM
- STK3 (serine/threonine kinase 3): 1.4% of control activity at 10uM
- TNIK (TRAF2 and NCK interacting kinase): 6.0% of control activity at 10uM

Compound: Neratinib
